Gene list: MOLT-16
Species: Homo sapiens
Database: Harmonizome dataset COSMIC Cell Line Gene CNV Profiles
Set type: cell line
Association: gene-cell line associations by copy number variation of gene across cell lines
Measurement: copy number variation by microarray

Low copy number (8):
TRAV20, TRD, PRSS1, TRA, TRGC2, TRAC, TRDC, TARP
